MYG1 (Homo sapiens): relations recorded in curated interaction databases

MYG1 interacts with AARS1 (HPRD) [PMID 16263121]; ACTG1 (HPRD) [PMID 16263121]; ACTN1 (HPRD) [PMID 16263121]; AGR2 (BioGRID) [PMID 30575818]; AGTRAP (IntAct/BioGRID) [PMID 25416956, 31515488, 32296183]; AHSA1 (BioGRID) [PMID 26344197]; ALDH7A1 (IntAct/BioGRID) [PMID 32296183]; ALDOA (HPRD) [PMID 16263121]; AP1B1 (IntAct/BioGRID) [PMID 32296183]; APOA5 (IntAct/BioGRID) [PMID 32296183]; ARL6IP1 (IntAct/BioGRID) [PMID 25416956, 32296183]; BSND (IntAct/BioGRID) [PMID 32296183]; CCNF (BioGRID) [PMID 33729478]; CDS2 (IntAct/BioGRID) [PMID 32296183]; CLPP (BioGRID) [PMID 31056398]; CMTM5 (IntAct/BioGRID) [PMID 25416956, 31515488, 32296183]; COPS5 (IntAct/BioGRID) [PMID 18230642, 18624398]; CPLX2 (IntAct/BioGRID) [PMID 32296183]; CTSA (BioGRID) [PMID 32296183]; DCAF10 (BioGRID) [PMID 33961781]; DCDC2 (IntAct) [PMID 32296183]; DDIT4L (IntAct/BioGRID) [PMID 32296183]; DDX39A (BioGRID) [PMID 22863883]; DDX39B (BioGRID) [PMID 22863883]; DESI2 (IntAct/BioGRID) [PMID 32296183].
MYG1 interacts with DGAT2L6 (IntAct/BioGRID) [PMID 32296183]; DNAJC17 (BioGRID) [PMID 26344197]; DPH5 (BioGRID) [PMID 26344197]; DSTN (BioGRID) [PMID 22939629]; EEF1G (IntAct) [PMID 32814053]; EEF2 (HPRD) [PMID 16263121]; EIF3H (HPRD) [PMID 16263121]; EIF3M (HPRD) [PMID 16263121]; ELAC2 (BioGRID) [PMID 26344197]; ERGIC3 (IntAct) [PMID 32296183]; FAM9B (IntAct/BioGRID) [PMID 25416956, 31515488]; FASN (HPRD) [PMID 16263121]; FLNA (HPRD) [PMID 16263121]; GADD45GIP1 (IntAct/BioGRID) [PMID 32296183]; GALT (BioGRID) [PMID 33961781]; GAPDH (HPRD) [PMID 16263121]; GLRX3 (BioGRID) [PMID 22863883]; GNAI2 (HPRD) [PMID 16263121]; GRB2 (IntAct/BioGRID) [PMID 32296183]; HIBCH (BioGRID) [PMID 26344197]; HORMAD1 (IntAct/BioGRID) [PMID 32296183]; HSP90AA1 (BioGRID) [PMID 16263121]; HSP90AB1 (IntAct/BioGRID/HPRD) [PMID 16263121]; HSPA1A (BioGRID/HPRD) [PMID 16263121, 32687490]; HSPA1B (BioGRID/HPRD) [PMID 16263121, 32687490].
MYG1 interacts with HSPA7 (BioGRID) [PMID 32687490]; HSPA8 (BioGRID) [PMID 26344197]; HSPB1 (IntAct/BioGRID) [PMID 25277244]; HSPD1 (BioGRID) [PMID 22863883]; HSPH1 (HPRD) [PMID 16263121]; IARS2 (HPRD) [PMID 16263121]; IDH1 (BioGRID) [PMID 22863883]; IFT27 (BioGRID) [PMID 35831314]; LDHA (HPRD) [PMID 16263121]; LHPP (BioGRID) [PMID 33961781]; MAL2 (IntAct) [PMID 32296183]; MAN1C1 (IntAct/BioGRID) [PMID 32296183]; MDH1 (HPRD) [PMID 16263121]; METTL9 (IntAct/BioGRID) [PMID 32296183]; MMAB (BioGRID) [PMID 33961781]; MTHFD1 (HPRD) [PMID 16263121]; MTNAP1 (IntAct) [PMID 32814053]; MYH9 (HPRD) [PMID 16263121]; NANS (HPRD) [PMID 16263121]; NDN (BioGRID) [PMID 26871637]; NOTCH2NLA (BioGRID) [PMID 33961781]; NUMA1 (HPRD) [PMID 16263121]; OXCT1 (BioGRID) [PMID 22863883]; PELO (IntAct) [PMID 32814053]; PGD (BioGRID) [PMID 22863883].
MYG1 interacts with PGK1 (HPRD) [PMID 16263121]; PKM (HPRD) [PMID 16263121]; PLIN3 (IntAct/BioGRID) [PMID 32296183]; PRKDC (HPRD) [PMID 16263121]; PRKN (BioGRID) [PMID 35987950]; PSAT1 (HPRD) [PMID 16263121]; PSMB5 (HPRD) [PMID 16263121]; RBBP7 (BioGRID) [PMID 22863883]; RBM11 (IntAct) [PMID 32814053]; REEP6 (IntAct) [PMID 32296183]; RHBDD2 (IntAct/BioGRID) [PMID 32296183]; RIGI (BioGRID) [PMID 32513696]; ROM1 (IntAct) [PMID 32296183]; RPL5 (HPRD) [PMID 16263121]; RPL7 (HPRD) [PMID 16263121]; RPLP0 (HPRD) [PMID 16263121]; RPS3A (HPRD) [PMID 16263121]; RPS4X (HPRD) [PMID 16263121]; RPS6 (HPRD) [PMID 16263121]; RPSA (HPRD) [PMID 16263121]; RXRB (IntAct/BioGRID) [PMID 32296183]; SERF2 (HPRD) [PMID 16263121]; SFT2D1 (IntAct/BioGRID) [PMID 32296183]; SKIL (BIND/HPRD) [PMID 15231748]; SLC17A9 (IntAct/BioGRID) [PMID 32296183].
MYG1 interacts with SORD (BioGRID) [PMID 22863883]; SPG21 (IntAct/BioGRID) [PMID 32296183]; SPTAN1 (HPRD) [PMID 16263121]; SUGT1 (BioGRID) [PMID 22863883]; SUMO2 (BioGRID) [PMID 32786267]; SYNGR1 (IntAct/BioGRID) [PMID 32296183]; SYP (IntAct/BioGRID) [PMID 32296183]; TCP1 (HPRD) [PMID 16263121]; THOP1 (BioGRID) [PMID 22863883]; TIMM17B (IntAct) [PMID 32296183]; TKFC (BioGRID) [PMID 22939629]; TLCD4 (IntAct/BioGRID) [PMID 32296183]; TMEM229B (IntAct/BioGRID) [PMID 32296183]; TMEM239 (IntAct/BioGRID) [PMID 25416956]; TNMD (IntAct/BioGRID) [PMID 32296183]; TPM3 (HPRD) [PMID 16263121]; TRIM67 (BioGRID) [PMID 36215168]; UBA1 (HPRD) [PMID 16263121]; UBAP2L (BioGRID) [PMID 35831314]; UBQLN1 (BioGRID) [PMID 26344197]; UBQLN2 (BioGRID) [PMID 26344197]; WWOX (IntAct/BioGRID) [PMID 32296183]; XPNPEP1 (BioGRID) [PMID 26344197]; XPO1 (HPRD) [PMID 16263121]; YIF1A (IntAct/BioGRID) [PMID 32296183].
MYG1 interacts with ZDHHC5 (IntAct) [PMID 31402609]; ZRANB1 (BioGRID) [PMID 35944360].